# lactose catabolic process

Organism: Homo sapiens
Source: Gene Ontology annotations
Aspect: biological process
Evidence codes: IBA biological aspect of ancestor; IDA direct assay

The chemical reactions and pathways resulting in the breakdown of lactose, the disaccharide galactopyranosyl-glucose.

Genes annotated directly (1):
- LCT (lactase): involved in, IDA PMID:12594539; IDA PMID:3929764; IDA PMID:9762914; IBA

Identifier: GO:0005990
Synonyms: lactose breakdown; lactose catabolism; lactose degradation
Parent terms: is a lactose metabolic process; is a disaccharide catabolic process
